# ribosomal small subunit binding

Organism: Schizosaccharomyces pombe
Source: Gene Ontology annotations
Aspect: molecular function
Evidence codes: EXP inferred from experiment; IBA biological aspect of ancestor; ISS sequence or structural similarity

Binding to a small ribosomal subunit.

Genes annotated directly (2):
- cpc2 (40S ribosomal protein RACK1): enables, EXP PMID:20974849
- dhx29 (ATP-dependent RNA/DNA helicase): enables, ISS

Genes annotated directly: enables, IBA (4):
sui1, tma22, rli1, sce3

Identifier: GO:0043024
Parent terms: is a ribosome binding
